microRNA set: neutrophil differentiation (GO:0030223)
Species: Mus musculus
Database: miEAA, GO Annotations indirect mature

microRNAs (11):
- mmu-miR-431-5p
- mmu-miR-706
- mmu-miR-449a-5p
- mmu-miR-669e-5p
- mmu-miR-15a-5p
- mmu-miR-26a-5p
- mmu-miR-10b-5p
- mmu-miR-10a-5p
- mmu-miR-382-5p
- mmu-miR-26b-5p
- mmu-miR-339-5p
